Organism: Schizosaccharomyces pombe
Source: PomBase single-locus phenotype annotations

Genes whose perturbation gives this phenotype (1):
- mrc1 (claspin): mrc1delta (deletion, microscopy) PMID:16849602; mrc1delta (deletion, Flow cytometry data) PMID:16849602

Phenotype: delayed onset of cell cycle progression following cellular response to hydroxyurea
A cellular process phenotype in which cell cycle progression resumes after a longer time than normal after exposure to hydroxyurea.
Identifier: FYPO:0005161
Synonyms: delayed cell cycle progression following cellular response to HU; delayed cell cycle progression following cellular response to hydroxyurea; delayed cell cycle progression following HU exposure
Parent terms: is a abnormal cellular process during vegetative growth
